NALED
Homo sapiens, DGIdb

Targets (4):
- AR (androgen receptor): DTC
- NFE2L2 (NFE2 like bZIP transcription factor 2): DTC
- PPARG (peroxisome proliferator activated receptor gamma): DTC
- VDR (vitamin D receptor): DTC
